Organism: Mus musculus (genes given as human orthologs)
Source: Harmonizome dataset MPO Gene-Phenotype Associations
Set type: phenotype
Association: gene-phenotype associations from phenotyping studies of knockout mice
Measurement: association by various assays depending on phenotype

Genes (20):
- BMAL1 (basic helix-loop-helix ARNT like 1)
- CREB3L3 (cAMP responsive element binding protein 3 like 3)
- CRP (C-reactive protein)
- FGA (fibrinogen alpha chain)
- FGG (fibrinogen gamma chain)
- GPR21 (G protein-coupled receptor 21)
- HRG (histidine rich glycoprotein)
- IL1R1 (interleukin 1 receptor type 1)
- IL1RN (interleukin 1 receptor antagonist)
- IL6 (interleukin 6)
- IL6R (interleukin 6 receptor)
- LIF (LIF interleukin 6 family cytokine)
- PLAT (plasminogen activator, tissue type)
- PLAU (plasminogen activator, urokinase)
- PLG (plasminogen)
- PRF1 (perforin 1)
- PTGER4 (prostaglandin E receptor 4)
- PTPN6 (protein tyrosine phosphatase non-receptor type 6)
- SERPINE2 (serpin family E member 2)
- TFPI (tissue factor pathway inhibitor)

Gene set: abnormal acute phase protein level
deviation from the normal levels of the series of proteins found in the blood shortly after infection and which participate in the early phases of host defense against infection (Mammalian Phenotype Ontology, MP_0010211)
Link: http://www.informatics.jax.org/searches/Phat.cgi?id=MP:0010211
